# SOX6 (SRY-box transcription factor 6)

Organism: Homo sapiens
Source: GTRD 20.06
Method: at least one ChIP-seq meta-cluster of the factor in the promoter, -1000 to +100 bp from the transcription start site

Bound genes (2425):
AAAS, AARS1, AARS2, AATBC, ABCA10, ABCA17P, ABCA3, ABCC4, ABCC5-AS1, ABCF1, ABCG1, ABT1, AC004702.1, AC004832.4, AC004839.2, AC005154.3, AC005154.4, AC005229.4, AC005332.4, AC005486.1, AC005618.1, AC005696.1, AC005828.3, AC007527.2, AC007795.1,
AC008406.3, AC008572.1, AC008667.4, AC009093.4, AC009133.4, AC009271.1, AC010205.1, AC010333.3, AC010761.6, AC011445.2, AC011518.1, AC011632.1, AC012065.1, AC012313.9, AC012615.5, AC013403.2, AC013549.3, AC013726.1, AC019254.1, AC020765.2, AC022146.2, AC022509.4, AC022784.3, AC026202.2, AC026691.1,
AC027279.2, AC034102.3, AC034102.6, AC040904.1, AC048341.2, AC051619.8, AC073314.1, AC073333.1, AC073508.3, AC073957.2, AC078850.2, AC082651.4, AC084018.1, AC084036.1, AC084809.1, AC084864.1, AC084871.1, AC087521.3, AC087752.3, AC092567.1, AC092720.1, AC093249.2, AC093766.1, AC098934.4, AC099524.1,
AC100830.2, AC103876.1, AC104071.1, AC104534.1, AC104653.2, AC105206.1, AC107072.1, AC107294.1, AC109597.2, AC110285.6, AC113331.1, AC114489.1, AC114803.1, AC116036.2, AC119677.1, AC120498.9, AC123595.2, AC133919.2, AC134772.1, AC135048.3, AC135279.4, AC135782.3, AC139493.2, AC140725.1, AC233992.1,
AC233992.3, AC242426.2, AC242426.3, AC244090.3, AC244453.2, AC245014.3, ACACB, ACAD9, ACAP3, ACBD5, ACOX2, ACP5, ACRBP, ACSF3, ACSL6, ACSM1, ACSM3, ACTL6B, ACTN1, ACTN1-DT, ADA2, ADAMTSL5, ADARB1, ADAT2, ADCY7,
ADD1, ADD2, ADD3, ADGRG1, ADGRL1, ADIPOR2, ADPRH, ADPRHL1, ADPRS, ADRA1D, ADRM1, AF241728.1, AFG2B, AFG3L2, AFMID, AGK, AGK-DT, AGPAT2, AHCYL1, AHCYL2, AHI1, AHNAK2, AHSA2P, AIMP2, AJ003147.1,
AJUBA, AK4, AKAP8L, AKNAD1, AKR1B1, AKR1C1, AKR1C2, AL023693.1, AL023806.1, AL031123.2, AL031600.2, AL034397.2, AL034428.1, AL034548.1, AL133520.1, AL136141.1, AL138767.1, AL139120.1, AL158847.1, AL161937.1, AL162386.2, AL353708.1, AL353801.3, AL354892.1, AL358613.2,
AL358933.1, AL359636.1, AL360268.1, AL392086.1, AL645939.4, AL683813.1, ALAD, ALDH1A2, ALDH3B1, ALDOA, ALG1L1P, ALG1L9P, ALG5, ALKBH3-AS1, ALKBH8, ALMS1, ALOXE3, ALYREF, AMPD3, ANAPC11, ANAPC13, ANAPC15, ANGEL1, ANK1, ANKIB1,
ANKLE2, ANKRD11, ANKRD16, ANKRD36B, ANKRD50, ANKRD53, ANKRD62, ANKS1B, ANKS6, ANPEP, ANTKMT, ANTXR2, AP000474.1, AP000547.3, AP000944.1, AP001046.1, AP001160.3, AP001267.4, AP1M1, AP3M2, AP3S1, AP3S2, APBA2, APC, APIP,
APOBEC3B, APOBEC3C, APOBEC3D, APOC1, APOL4, APOOL, AQP10, AQP8, AQR, AREL1, ARFGEF2, ARFRP1, ARGLU1, ARHGAP22, ARHGAP24, ARHGAP25, ARHGAP45, ARHGEF1, ARHGEF10, ARHGEF11, ARHGEF15, ARHGEF2, ARHGEF6, ARID1A, ARID2,
ARK2N, ARL1, ARL14EPL, ARL4D, ARL8B, ARMC8, ARRDC2, ARRDC3, ARRDC3-AS1, ARSD, ARSG, ART4, ARV1, ASAP2, ASB6, ASF1A, ASIC4, ASNS, ASPSCR1, ATAD2B, ATAD3B, ATF6, ATF6-DT, ATG12, ATG13,
ATG16L1, ATG4D, ATG5, ATL3, ATM, ATMIN, ATP2A2, ATP2B4, ATP2C1, ATP5MC2, ATP5MC3, ATP6V0A1, ATP6V0C, ATP6V0E1, ATP8A2, ATRN, AUP1, AURKAIP1, B4GALT3, BAG1, BAHD1, BANCR, BAX, BAZ1A-AS1, BAZ2A,
BBLN, BBS1, BCAN-AS2, BCAP29, BCKDK, BCL2, BCL2L13, BCL2L2, BCL2L2-PABPN1, BCL7C, BCOR, BCYRN1, BDH1, BET1L, BFSP2-AS1, BHLHE40-AS1, BICD1, BICD1-AS1, BLTP2, BMF, BMP1, BMS1, BNIP1, BNIP3, BNIP3L,
BOD1L1, BPTF, BRD7, BRD9, BRF2, BRI3, BROX, BRPF1, BSDC1, BSG, BTBD19, BTK, BUB1, C10orf53, C10orf88, C11orf21, C11orf68, C12orf76, C14orf93, C15orf40, C16orf95, C17orf75, C19orf47, C1RL, C21orf91,
C2CD3, C4orf46, C6orf52, CA1, CA2, CABLES2, CACNB3, CALHM5, CALM1, CALM2, CAMK2D, CARD10, CASC3, CASK, CASP10, CASS4, CAST, CASTOR2, CATSPERD, CAV2-DT, CBFA2T2, CBFA2T3, CBX2, CBX4, CBY1,
CCAR2, CCDC116, CCDC12, CCDC126, CCDC137P1, CCDC159, CCDC162P, CCDC171, CCDC174, CCDC43, CCDC6, CCDC70, CCDC71, CCDC74B, CCDC88A, CCDC88B, CCL24, CCNB3, CCNE1, CCNG2, CCNL1, CCR5AS, CCRL2, CCT4, CCT6B,
CCT8, CCZ1P1, CD22, CD226, CD300LG, CD33, CD55, CD59, CD69, CD8A, CDC14B, CDC27, CDC37L1, CDC37L1-DT, CDC50A, CDH4-AS1, CDHR1, CDK12, CDK5R1, CDK5RAP1, CDKL1, CDYL, CECR2, CELA2A, CELF1,
CELF3, CELSR3, CENPK, CENPS, CENPS-CORT, CEP120, CEP192P1, CEP250, CEP350, CEP44, CEP63, CEP95, CERCAM, CFAP107, CFAP221, CFAP251, CFAP96, CFAP97, CFDP1, CFL1P8, CFLAR-AS1, CGB2, CHAF1A, CHCHD2, CHCHD2P1,
CHD1, CHD2, CHD6, CHD7, CHIT1, CHMP5, CHMP6, CHPT1, CHRNA5, CHST12, CHTF8, CILP, CITED1, CITED2, CITED4, CKB, CLCA1, CLCN3, CLDN14-AS1, CLDN7, CLEC4OP, CLGN, CLIP1, CLN6, CLN8,
CLOCK, CLP1, CLPB, CLTC, CLU, CLUH, CMTR2, CNIH3, CNOT7, CNOT8, COA1, COL4A2, COL9A1, COL9A2, COMMD1, COMMD2, COPS2, COPS5, COPS9, COQ5, CORO1A, COX5A, COX6CP7, COX7A2, CP,
CPEB1, CPEB1-AS1, CPEB2, CPEB2-DT, CPED1, CPNE8, CPOX, CPQ, CPSF1, CPSF4, CPXM1, CRADD, CREB3, CRELD1, CRLF1, CROCCP2, CRPPA-AS1, CRYAB, CRYZ, CRYZL1, CSNK1G1, CSPP1, CSRNP1, CSTF3, CSTF3-DT,
CTB-30L5.1, CTCF, CTDSPL2, CTNNA2, CTNNB1, CTNS, CTSH, CTSZ, CTTN, CTTNBP2, CTU2, CUL1, CUL5, CUX1, CWF19L1, CXCL12, CYB5R3, CYCS, CYP17A1, CYP4V2, CYP51A1, CYTH1, CYTH2, DAAM1, DAB1,
DAGLA, DAGLB, DAP3, DCAF13, DCP1A, DCPH1, DCTN2, DCUN1D2, DDR1, DDTP1, DDX1, DDX11L2, DDX19B, DDX39A, DDX3X, DDX51, DECR2, DEF8, DENND4B, DEPDC1-AS1, DEPDC5, DESI1, DGAT1, DGAT2, DGAT2-DT,
DGCR2, DGCR8, DGKD, DHRS13, DHX8, DIAPH1, DIDO1, DIO1, DISP3, DIXDC1, DLG5, DLST, DMAC2L, DMBX1, DMGDH, DMPK, DMXL2, DNAJA3, DNAJB1, DNAJB2, DNAJC11, DNHD1, DNM2, DNMT3B, DOCK2,
DOCK8, DPH7, DPP9, DPPA2, DRAP1, DRG2, DSE, DST, DTWD1, DUS1L, DUSP10, DYNC2H1, DYNC2I1, DYNLT4, DYRK4, E2F4, E2F7, EAF1, EBAG9, ECI2, EDC4, EDEM1, EEF1D, EEF2K, EEIG1,
EFCAB7, EFHB, EFHC1, EFHD2, EFNA3, EGFL7, EGILA, EGR3, EHBP1, EHD1, EHMT1, EIF1AX, EIF2B3, EIF3G, EIF4H, ELAPOR2, ELF1, ELL2, ELN, ELOVL1, ELOVL6, EMC3, EML2, ENAH, ENC1,
ENHO, ENKUR, ENPP3, ENSG00000004866, ENSG00000105889, ENSG00000124224, ENSG00000124593, ENSG00000139323, ENSG00000151067, ENSG00000154874, ENSG00000156273, ENSG00000164053, ENSG00000174840, ENSG00000179038, ENSG00000179101, ENSG00000184220, ENSG00000186184, ENSG00000186301, ENSG00000186448, ENSG00000186854, ENSG00000196295, ENSG00000196605, ENSG00000198106, ENSG00000198948, ENSG00000201533,
ENSG00000204060, ENSG00000206828, ENSG00000213740, ENSG00000213888, ENSG00000214145, ENSG00000215154, ENSG00000217078, ENSG00000218772, ENSG00000219329, ENSG00000220378, ENSG00000223396, ENSG00000223782, ENSG00000224063, ENSG00000224579, ENSG00000225506, ENSG00000225760, ENSG00000226212, ENSG00000226553, ENSG00000227706, ENSG00000227722, ENSG00000227755, ENSG00000228274, ENSG00000228288, ENSG00000228293, ENSG00000228323,
ENSG00000228327, ENSG00000228350, ENSG00000228782, ENSG00000229143, ENSG00000229407, ENSG00000229666, ENSG00000230185, ENSG00000230313, ENSG00000230385, ENSG00000230438, ENSG00000230612, ENSG00000230647, ENSG00000230710, ENSG00000230731, ENSG00000230899, ENSG00000231170, ENSG00000231188, ENSG00000231196, ENSG00000231643, ENSG00000231703, ENSG00000232406, ENSG00000233236, ENSG00000233396, ENSG00000233438, ENSG00000233509,
ENSG00000233547, ENSG00000234233, ENSG00000235035, ENSG00000235189, ENSG00000235494, ENSG00000235513, ENSG00000235685, ENSG00000235944, ENSG00000235945, ENSG00000236519, ENSG00000237021, ENSG00000237074, ENSG00000237525, ENSG00000237643, ENSG00000237947, ENSG00000237980, ENSG00000238290, ENSG00000240790, ENSG00000240875, ENSG00000242198, ENSG00000243280, ENSG00000243495, ENSG00000244036, ENSG00000244295, ENSG00000244382,
ENSG00000245958, ENSG00000246560, ENSG00000248884, ENSG00000249262, ENSG00000249372, ENSG00000249406, ENSG00000250129, ENSG00000250496, ENSG00000250762, ENSG00000251003, ENSG00000251537, ENSG00000251614, ENSG00000253133, ENSG00000253172, ENSG00000253549, ENSG00000253603, ENSG00000253633, ENSG00000253887, ENSG00000253981, ENSG00000254067, ENSG00000254275, ENSG00000254732, ENSG00000254929, ENSG00000254973, ENSG00000254979,
ENSG00000255136, ENSG00000255679, ENSG00000255958, ENSG00000255992, ENSG00000256632, ENSG00000257065, ENSG00000257221, ENSG00000257345, ENSG00000258017, ENSG00000258457, ENSG00000258665, ENSG00000258957, ENSG00000259060, ENSG00000259132, ENSG00000259251, ENSG00000259467, ENSG00000259522, ENSG00000259685, ENSG00000259692, ENSG00000259709, ENSG00000259784, ENSG00000259943, ENSG00000260213, ENSG00000260281, ENSG00000260430,
ENSG00000260608, ENSG00000260669, ENSG00000260729, ENSG00000260923, ENSG00000261092, ENSG00000261348, ENSG00000261471, ENSG00000261514, ENSG00000263453, ENSG00000267001, ENSG00000267146, ENSG00000267179, ENSG00000267314, ENSG00000267518, ENSG00000267740, ENSG00000267751, ENSG00000269069, ENSG00000269476, ENSG00000270084, ENSG00000271361, ENSG00000271616, ENSG00000271779, ENSG00000272172, ENSG00000272410, ENSG00000272894,
ENSG00000272916, ENSG00000272921, ENSG00000273004, ENSG00000273015, ENSG00000273154, ENSG00000273184, ENSG00000273257, ENSG00000273269, ENSG00000273270, ENSG00000273432, ENSG00000273537, ENSG00000274430, ENSG00000274874, ENSG00000274934, ENSG00000275515, ENSG00000275646, ENSG00000276087, ENSG00000276784, ENSG00000277444, ENSG00000277524, ENSG00000277602, ENSG00000278013, ENSG00000278962, ENSG00000279005, ENSG00000279084,
ENSG00000279126, ENSG00000279164, ENSG00000279320, ENSG00000279368, ENSG00000279407, ENSG00000279491, ENSG00000279565, ENSG00000279713, ENSG00000279744, ENSG00000279908, ENSG00000280020, ENSG00000280129, ENSG00000280139, ENSG00000280265, ENSG00000280308, ENSG00000280347, ENSG00000280987, ENSG00000281938, ENSG00000282024, ENSG00000282508, ENSG00000282827, ENSG00000282870, ENSG00000283108, ENSG00000283299, ENSG00000283577,
ENSG00000283590, ENSG00000283623, ENTPD6, EP400, EPB41, EPB41L4B, EPB42, EPOR, EPS15-AS1, ERCC1, ERCC5, ERI1, ERMN, ERN1, ERRFI1, ERVE-5, ESYT1, ETFDH, ETV6, EVI5, EXD2, EXD3, EXOC2, EXOC3L1, EXOSC3,
EXOSC8, EXPH5, EXTL3, EZH2, EZR-AS1, FAM110B, FAM111A, FAM124B, FAM178B, FAM199X, FAM219B, FAM220A, FAM227A, FAM227B, FAM228B, FAM234B, FAM238A, FAM241B, FAM47E, FANCA, FARP2, FASN, FAXDC2, FBH1, FBL,
FBXO22, FBXO31, FBXO34, FBXO34-AS1, FBXO6, FBXO8, FBXW8, FDXR, FER1L4, FERRY3, FGD5-AS1, FGFRL1, FIZ1, FKBP8, FKBP9, FKTN, FKTN-AS1, FLG-AS1, FLJ38576, FLJ46284, FLNA, FLVCR2, FMNL3, FNBP1, FOSL2,
FOXA1, FOXK2, FOXP1, FRAT2, FRG1, FRG1-DT, FRG1CP, FRG1HP, FRS3, FSTL3, FTCD, FTH1, FUNDC1, FZD5, FZD9, G3BP2, G6PD, GABARAPL1, GADD45A, GADD45G, GAL3ST4, GALK2, GALNT12, GALNTL5, GAREM1,
GARS1, GART, GAS2L1P2, GAS6-DT, GATAD2A, GBA1, GBE1, GCK, GCLM, GCSAML, GDF11, GDF15, GDF2, GDF5, GDPD5, GEMIN7, GET4, GFI1B, GGA2, GGNBP2, GIN1, GINM1, GIPC1, GLB1, GLI1,
GLI4, GMEB2, GNA15-DT, GNAS, GOLGA3, GORASP2, GOT2, GP6, GPAT4, GPCPD1, GPD2, GPNMB, GPR156, GPR35, GPRC5D-AS1, GPS2, GRAP2, GRIK1-AS3, GSR, GSTO1, GSTP1, GTF2E2, GTF2IP12, GTF2IRD2, GTF3C1,
GTF3C3, GTPBP3, GUK1, GUSBP1, GUSBP2, GYPA, GYPB, GYPE, GZF1, H1-3, H1-9P, H2AC12, H2BC12, H2BC15, H3C10, H3C4, H3C9P, H4C2, H4C8, HARBI1, HARS1, HARS2, HAUS5, HAUS5-DT, HAUS8,
HAX1, HBP1, HCG27, HDAC3, HDAC5, HDAC6, HDAC7, HDAC8, HDDC2, HDGF, HECA, HECW2-AS1, HEMGN, HEPH, HERC1, HERC2P2, HERPUD1, HERPUD2, HERPUD2-AS1, HES1, HEXA, HEXA-AS1, HEY2, HEY2-AS1, HHIP,
HID1, HIF1A, HILPDA, HILPDA-AS1, HIRA, HIVEP3, HK1, HKDC1, HLF, HLTF-AS1, HMBS, HMGN1, HMGN1P32, HMOX2, HMX3, HNF4A, HNRNPAB, HNRNPDL, HNRNPF, HOMER2, HOXB9, HOXC5, HPN, HPS1, HROB,
HS1BP3, HSD17B11, HSDL2, HSF4, HSPA9, HSPD1, HSPE1, HSPE1-MOB4, HTATIP2, HTD2, HTRA2, IBA57, IBA57-DT, IBTK, ICAM2, ID2, ID2-AS1, IDH1, IDH2, IDH3B, IFI16, IFRD1, IFT20, IFT38, IFT46,
IGF1R, IGF2BP3, IGFL2-AS1, IGFL4, IGHMBP2, IKBKB-DT, IKZF1, IKZF4, IL15RA, IL18R1, IL18RAP, IL1R1, IL20RB, IL2RB, ILDR2, ILKAP, INTS1, INTS14, IPO4, IPO9, IPO9-AS1, IQCE, IQGAP2, IRF2, IRF2-DT,
IRF9, IRS2, ISCU, ISG20, ISL2, ISLR2, ITGB3BP, ITGB5, ITPR1, ITPRID2, IVNS1ABP, JAG2, JKAMP, JMJD1C, JMJD4, JMY, JPX, JRK, JUNB, KANSL3, KAT5, KBTBD2, KCNB1, KCNG1, KCNH1,
KCNH2, KCNH4, KCNIP2, KCTD10, KCTD15, KCTD6, KDELR2, KDM2A, KDM3A, KDM3B, KEAP1, KEL, KIAA0232, KIAA1958, KIF2A, KIF9, KIFBP, KIFC3, KIRREL2, KLF1, KLF11, KLF13, KLHDC8A, KLHL17, KLHL18,
KLHL32, KLK13, KLK2, KLRK1-AS1, KMT2C, KMT2E, KRABD3, KRAS, KRIT1, KRT18, KRT77, KRT8, KSR1, KYAT1, L3HYPDH, L3MBTL1, LAMP1, LAMTOR5, LAMTOR5-AS1, LARP4B, LAS1L, LCORL, LEAP2, LEO1, LFNG,
LGALS3BP, LIFR, LIMCH1, LIN28B, LIN54, LINC00240, LINC00426, LINC00607, LINC00656, LINC00853, LINC00869, LINC00921, LINC00941, LINC00958, LINC01011, LINC01264, LINC01270, LINC01275, LINC01303, LINC01347, LINC01366, LINC01409, LINC01433, LINC01465, LINC01484,
LINC01606, LINC01679, LINC01929, LINC02009, LINC02068, LINC02154, LINC02268, LINC02453, LINC02577, LINC02615, LINC02652, LINC02772, LINC02777, LINC02831, LINC02901, LINC02983, LINC03002, LINC03015, LINC03023, LINC03033, LINC03143, LINS1, LMF2, LMNB2, LNCMB1,
LOC100287148, LOC100419928, LOC100505942, LOC101927588, LOC101927702, LOC102546299, LOC105369187, LOC105370047, LOC105371773, LOC105372430, LOC105372738, LOC105373418, LOC105373888, LOC105374593, LOC105379311, LOC105379327, LOC107984948, LOC122455340, LOC124900179, LOC124900275, LOC124900372, LOC124901355, LOC124901409, LOC124902076, LOC124903037,
LOC124903852, LOC124904411, LOC124904631, LOC124904669, LOC124904695, LOC124904701, LOC124906348, LOC124906712, LOC127814295, LOC284788, LOC388282, LOC93429, LONP1, LRAT, LRP11-AS1, LRP6, LRRC37A3, LRRC59, LRRC7, LRRC71, LSG1, LTBP1, LTBP4, LTF, LUC7L,
LUCAT1, LYL1, LYN, LYPLA1, MACROH2A1, MAD1L1, MADCAM1, MADD, MAEA, MAFA, MAFG, MAFK, MAGEA8, MAGI1, MAML3, MAN1A2, MAN2A2, MAP1LC3B, MAP3K20, MAP3K7, MAP4K3-DT, MAP4K4, MAPK3, MAPK8IP3, MAPT,
MARCHF2, MARCHF8, MARF1, MARK4, MAST4, MATR3, MAZ, MBD2, MBD5, MBNL1, MBOAT4, MBOAT7, MBTPS2, MCEE, MCMBP, MCOLN1, MCTS1, MDGA1, MDP1, ME2, MED15, MED18, MED23, MED4, MEF2A,
MEF2C, MEF2C-AS1, MEGF11, MET, Metazoa_SRP, METTL15, METTL6, METTL9, MFSD6, MGC12916, MHENCR, MIA2, MIA2-AS1, MIB2, MICA-AS1, MICAL2, MIDEAS, MIDN, MIER1, MIR1205, MIR1265, MIR1273C, MIR1289-1, MIR1302-3, MIR130AHG,
MIR205HG, MIR223HG, MIR3143, MIR3180-5, MIR3681HG, MIR3929, MIR4252, MIR4441, MIR4659B, MIR4690, MIR4706, MIR4716, MIR4729, MIR4766, MIR5091, MIR548AW, MIR638, MIR6821, MIR6853, MIR7-3, MIR7-3HG, MIR759, MIR7849, MIS18BP1, MITD1,
MIX23, MKRN1, MKRN2, MLF1, MLF1-DT, MLLT1, MLXIP, MMRN2, MOGS, MPDU1, MPDZ, MPHOSPH10, MPP1, MPPE1, MPV17, MRPL1, MRPL21, MRPL3, MRPL30, MRPL38, MRPL39, MRPL40, MRPL44, MRPL45, MRPS10,
MRPS15, MRPS23, MRPS27, MRPS31, MRPS33, MS4A3, MS4A6A, MSH6, MSL3, MTA2, MTDH, MTERF4, MTF2, MTG1, MTHFD1L, MTHFD2, MTHFD2L, MTND5P27, MTSS2, MUC4, MYADM, MYB, MYH7B, MYH9, MYL4,
MYL6, MYO18B, MYO1D, MYO3B-AS1, MYO5B, MYO9B, NAA16, NAA50P2, NACA, NADK, NAE1, NAMPT, NAMPT-AS1, NAPA, NAPEPLD, NBPF11, NCAPH2, NCBP2, NCBP2AS2, NCOA7, NDEL1, NDOR1, NDRG2, NDRG3, NDRG4,
NDST2, NDUFA11, NDUFAB1, NDUFAF6, NDUFB5, NDUFB7, NDUFS7, NDUFV1, NECAB3, NECAP2, NELFA, NET1, NETO2, NFE2, NFE2L3, NFIL3, NFIX, NFKB2, NFKBIA, NFKBIZ, NGLY1, NIBAN1, NID2, NIT2, NKAIN1,
NKAPP1, NLE1, NMRAL1, NNMT, NOC4L, NOL11, NOL4L, NOP53, NORAD, NOSIP, NOSTRIN, NOXA1, NPL, NQO2, NR1D2, NR2C2, NR2F6, NR4A2, NRARP, NRBP2, NSD3, NSFL1C, NSG1, NSL1, NSMAF,
NSUN4, NT5C2, NUCKS1, NUF2, NUFIP2, NUP210, NUP37, NUP42, NUP50, NUP54, NUP93, NXN, NYAP1, OGT, OMA1, OR10S1, OSBP2, OSER1, OSER1-DT, OTUD4, OTUD5, OTUD7B, OXSM, P2RX1, PABIR3,
PACC1, PAIP2, PAK1, PAK1IP1, PALD1, PAMR1, PANK3, PAPSS2, PARAIL, PARP12, PARPBP, PATL1, PATZ1, PBX1, PBX1-AS1, PC, PCAT19, PCBP2, PCED1B, PCGF5, PCK1, PCLAF, PCOLCE, PCOLCE-AS1, PCSK4,
PCSK7, PCSK9, PDCD6IPP2, PDCD7, PDGFRB, PDHX, PDK3, PDPR2P, PDS5B, PDXK, PDZK1, PEX14, PEX3, PEX5L, PEX5L-AS2, PFKFB3, PFN4, PGAM5, PGC, PGRMC2, PHC3, PHF13, PHF20, PHIP, PHLPP1,
PHRF1, PHYHIP, PIAS1, PICALM, PIGG, PIGL, PIGP, PIGV, PIK3AP1, PIK3CA, PIK3R1, PIKFYVE, PIM3, PISD, PITHD1, PITX1, PKD1, PKD1L2, PKDCC, PKIA, PKLR, PKM, PLA2G6, PLAAT3, PLAAT5,
PLAGL1, PLAGL2, PLAT, PLAU, PLD3, PLEKHA5, PLEKHG4, PLK3, PLLP, PLS1, PLSCR2, PLTP, PMAIP1, PMCH, PMS2, PNCK, PNMT, POC1B-GALNT4, POFUT1, POGLUT3, POLDIP3, POLE, POLG, POLG-DT, POLK,
POLR1H, POLR1HASP, POLR2C, POLR2J4, POLR2L, POLR3E, POM121C, POP4, POR, PPBP, PPFIA1, PPFIBP2, PPIP5K2, PPM1A, PPM1F, PPOX, PPP1CB, PPP1R12B, PPP1R14B, PPP1R14B-AS1, PPP1R15A, PPP1R18, PPP1R37, PPP1R3B, PPP2R5C,
PPP6R1, PPP6R3, PRAME, PRAME-AS, PRC1, PRDM1, PRDM10-DT, PRDM2, PRDM4, PRDX1, PRECSIT, PRKAB2, PRKAR2B, PRKCE, PRKD1, PRKD2, PRO1804, PROS1, PROX2, PRPSAP1, PRPSAP2, PRR5, PRRC2C, PRRG2, PRXL2B,
PSCA, PSMA7, PSMB7, PSMD13, PSMD5, PSTK, PTCD1, PTCD2, PTMA, PTP4A2, PTPMT1, PTPN12, PTPN18, PTPN2, PTRH2, PURB, PUS1, PUS7, PUSL1, PXK, PXMP2, QKI, R3HCC1, RAB11B, RAB11B-AS1,
RAB21, RAB22A, RAB3IL1, RAB4A, RAB4A-AS1, RAB5A, RAB7A, RABGAP1L, RABGGTA, RACK1, RAD23A, RAD51AP1, RAF1, RAI14, RALGDS, RANBP9, RARA, RASIP1, RASSF4, RBBP5, RBBP9, RBM23, RBM28, RBM45, RBMX,
RCC1L, RCC2, RCE1, RDH10-AS1, RDH13, REEP6, RELL2, RELT, REPIN1, RERE, RESF1, REV1, REXO4, RFC2, RFC5, RFX1, RFX2, RGS20, RGS5, RHAG, RHBDD1, RHOBTB3, RHOC, RHOG, RHOT1,
RHOT2, RHOXF1-AS1, RHPN2, RIC8A, RILP, RIPK1, RMC1, RMDN3, RMND1, RN7SKP168, RN7SKP192, RN7SKP4, RN7SL371P, RN7SL443P, RN7SL672P, RNA5SP324, RNA5SP493, RNA5SP527, RNA5SP96, RNF11, RNF157, RNF166, RNF19A, RNF215, RNF216,
RNF38, RNF43, RNF44, RNFT2, RNH1, RNU1-19P, RNU4-92P, RNU6-1039P, RNU6-1160P, RNU6-1216P, RNU6-140P, RNU6-169P, RNU6-174P, RNU6-218P, RNU6-652P, RNU6-800P, RNU7-124P, RNU7-27P, RNU7-55P, RNVU1-14, RNVU1-15, RNVU1-19, RNVU1-22, RNVU1-26, RNVU1-28,
RNY3, RNY3P11, RO60, ROR2, RPL10A, RPL17P41, RPL21P92, RPL22, RPL23AP21, RPL23AP77, RPL27, RPL27A, RPL32P3, RPL35AP, RPL36A, RPL36A-HNRNPH2, RPL36P10, RPL37, RPLP2P4, RPP14, RPRD1B, RPS15, RPS17, RPS20, RPS26,
RPS2P36, RPS2P37, RPS7, RRAS2, RRP15, RSAD1, RTN4, RTN4R, RUFY3, RUFY4, RUNX1T1, RYK, S100A2, S100PBP, S100Z, SACK1A, SAMD11, SAMD4A, SAMD4B, SAMM50, SAMSN1-AS1, SAR1B, SAXO5, SBF2, SCAF11,
SCAF8, SCAI, SCAP, SCARB2, SCAT1, SCAT2, SCD, SCG3, SCIN, SCMH1, SCML2, SCRIB, SCUBE1-AS1, SDAD1P1, SDE2, SEC16A, SEC22C, SELENOH, SEMA5B, SEPHS1, SEPTIN1, SEPTIN9, SERTAD2, SET, SETD1A,
SETD5, SETDB1, SETMAR, SF3A3, SFI1, SFRP5, SFSWAP, SFT2D2, SFT2D3, SFXN4, SGF29, SGK1, SGK3, SGPL1, SH2D2A, SH3GL1, SH3GL3, SH3YL1, SHF, SIAH1, SIGLECL1, SIK2, SIL1, SIRPG-AS1, SIRT1,
SIRT3, SKIDA1, SLC10A3, SLC12A6, SLC12A8, SLC13A3, SLC14A1, SLC16A1, SLC18A2-AS1, SLC18B1, SLC19A1, SLC22A11, SLC22A23, SLC24A1, SLC25A20, SLC25A32, SLC25A36, SLC25A37, SLC25A38, SLC25A39, SLC25A5, SLC25A5-AS1, SLC25A51, SLC26A4, SLC26A8,
SLC27A5, SLC29A1, SLC29A3, SLC35A3, SLC35B2, SLC38A1, SLC39A3, SLC40A1, SLC44A1, SLC45A4, SLC48A1, SLC67A1, SLC6A6, SLC6A8, SLC8A2, SLC9D1, SLCO1A2, SMAD5, SMAD7, SMARCD1, SMARCD2, SMARCD3, SMARCE1, SMCHD1, SMCO1,
SMG1P3, SMG8, SMIM10, SMIM14, SMIM2-AS1, SMYD3, SNAP47, SNAPC3, SNHG11, SNHG17, SNORD3J, SNORD54, SNRK, SNRNP27, SNRNP35, SNRPB, SNRPB2, SNRPE, SNX10, SNX18, SNX19, SNX25, SNX27, SNX29P2, SOD2,
SOS1, SOX5, SP110, SPACA5, SPACA9, SPATA31A6, SPATA46, SPG11, SPI1, SPINK4, SPINK9, SPMIP8, SPOCD1, SPRED2, SPRING1, SPRR2D, SPRY2, SPTAN1, SPTLC1, SQOR, SRD5A3, SRD5A3-AS1, SREBF1, SRGAP1, SRM,
SRP9, SRRM3, SRRT, SS18L1, SSR4P1, STAT1, STAT3, STAU2, STAU2-AS1, STC2, STEEP1, STIM1, STK10, STK25, STK3, STK4, STK40, STKLD1, STMN1, STMP1, STN1, STOML1, STRBP, STRIP1, STX16,
STX16-NPEPL1, STX18, STX18-AS1, STX3, STX7, STXBP3, STXBP5, SUCLA2, SUMO1, SUMO3, SURF4, SUV39H1, SYCE3, SYCN, SYN1, SYNCRIP, SYNGR3, SYNJ2, SYT17, SYT7, TAB1, TAB3, TACO1, TAF1, TAFA2,
TAL1, TANC1, TANGO2, TARS3, TATDN2, TATDN3, TBC1D14, TBC1D19, TBC1D4, TBCD, TBCEL, TBL1X, TBL1XR1, TBL3, TBPL1, TBX1, TBX18, TBX6, TBXAS1, TCEA1, TCF12, TCF25, TCF3, TCF4, TCF7,
TCF7L2, TCFL5, TCP11L2, TDRD7, TECPR1, TELO2, TENT5B, TEPSIN, TESMIN, TEX2, TEX22, TF, TFAP2A, TFCP2, TFDP1, TFDP2, TFEB, TFG, TFR2, TFRC, TGFBI, TGFBR3, TGIF1, TGILR, THADA,
THAP3, TIGD5, TIMM22, TIMM50, TJP3, TK1, TK2, TKFC, TLCD1, TLCD3B, TLE2, TLK1, TLK2, TLN1, TM2D3, TM9SF4, TMBIM1, TMBIM6, TMC6, TMCC3, TMCO6, TMED2, TMEM138, TMEM161B, TMEM179B,
TMEM203, TMEM219, TMEM248, TMEM260, TMEM30A-DT, TMEM33, TMEM41A, TMEM64, TMEM70, TMEM87B, TMEM9, TMOD3, TMPPE, TNFAIP1, TNFRSF10B, TNFRSF10C, TNFRSF19, TNIP1, TNIP2, TNPO2, TNPO3, TNRC6A, TNS1, TNS3, TOB2,
TOLLIP, TOLLIP-DT, TOMM22, TONSL, TOPBP1, TOR1A, TP53INP1, TPCN1, TPI1P2, TPM1, TPM4, TPRA1, TPTEP1, TRAK2, TRAPPC10, TRG-AS1, TRGV3, TRGV7, TRIB1, TRIB3, TRIM22, TRIM29, TRIP13, TRIP4, TRMT10C,
TRPM7, TRPV2, TSC1, TSC22D4, TSEN15, TSFM, TSPAN13, TSPAN14, TSPAN4, TSPYL4, TTC13, TTC19, TTC23L, TTC23L-AS1, TTC3, TTC34, TTC4, TTI2, TTLL11, TUBA1B, TUBA1C, TUBB2A, TUT4, TVP23B, TXNDC11,
TYW3, U2AF2, U8, UBA2, UBC, UBE2D3, UBE2G2, UBE2H, UBE2I, UBE2O, UBE2V1P4, UBE2V2, UBE3D, UBIAD1, UBQLN2, UBR3, UBTD2, UBTF, UBXN2A, UBXN6, UBXN8, UCA1, UCHL5, UFSP2, ULK3,
UMPS, UNC13D, UNKL, UNKL-AS1, UROD, UROS, USF2, USP10, USP14, USP15, USP2, USP2-AS1, USP20, USP28, USP3, USP30, USP4, USP45, USP6NL, USP9X, UTP3, UTP4, VAC14, VAMP2, VANGL2,
VASP, VDAC2, VGLL4, VILL, VIM, VMA21, VMAC, VMP1, VPS13C, VPS13D, VPS37A, VPS37B, VPS4B, VPS51, VSIR, VTA1, VTRNA1-1, VWA7, VWA8, WARS1, WASH3P, WDFY2, WDR25, WDR26, WDR31,
WDR36, WDR38, WDR47, WDR48, WDR62, WDR81, WNK4, WTAP, WWC2-AS1, WWOX, XPC, XYLB, YARS1, YIF1B, YJU2B, YPEL4, YTHDC1, YWHAQ, YWHAZ, YY1AP1, Y_RNA, Z82244.2, Z99943.1, ZBED4, ZBTB17,
ZBTB33, ZBTB35, ZBTB38, ZC3H10, ZC3H12C, ZCCHC7, ZDHHC7, ZEB2, ZEB2-AS1, ZER1, ZFR, ZFYVE9, ZGPAT, ZKSCAN1, ZKSCAN3, ZKSCAN8, ZMIZ1, ZMIZ1-AS1, ZMPSTE24, ZNF148, ZNF165, ZNF182, ZNF184, ZNF202, ZNF212,
ZNF232-AS1, ZNF251, ZNF263, ZNF268, ZNF280B, ZNF280D, ZNF292, ZNF318, ZNF35, ZNF354A, ZNF358, ZNF394, ZNF395, ZNF417, ZNF431, ZNF48, ZNF490, ZNF501, ZNF510, ZNF521, ZNF524, ZNF554, ZNF557, ZNF580, ZNF581,
ZNF593, ZNF609, ZNF638, ZNF655, ZNF669, ZNF688, ZNF696, ZNF706, ZNF710, ZNF721, ZNF775, ZNF785, ZNF786, ZNF791, ZNF839, ZNF84, ZNF84-DT, ZNHIT3, ZPR1, ZSCAN12, ZSCAN16-AS1, ZSCAN2, ZSCAN23, ZSCAN31, ZSWIM7
